clathrin-coated vesicle membrane
Homo sapiens, Gene Ontology annotations

The lipid bilayer surrounding a clathrin-coated vesicle.

Identifier: GO:0030665
Parent terms: is a coated vesicle membrane; part of clathrin-coated vesicle
Child terms with annotated genes: trans-Golgi network transport vesicle membrane (22); clathrin vesicle coat (36); clathrin-coated endocytic vesicle membrane (76); clathrin-sculpted acetylcholine transport vesicle membrane (3); clathrin-sculpted glutamate transport vesicle membrane (4); clathrin-sculpted gamma-aminobutyric acid transport vesicle membrane (8); clathrin-sculpted monoamine transport vesicle membrane (4)
Aspect: cellular component
Evidence codes: IEA electronic annotation; ISS sequence or structural similarity

Genes annotated directly (2):
- DENND1A (DENN domain containing 1A): located in, ISS; IEA
- AP1G1 (adaptor related protein complex 1 subunit gamma 1): located in, ISS; IEA

Genes annotated directly: located in, IEA (33):
- ADCY8 (adenylate cyclase 8)
- AP1B1 (adaptor related protein complex 1 subunit beta 1)
- AP1M1 (adaptor related protein complex 1 subunit mu 1)
- AP1M2 (adaptor related protein complex 1 subunit mu 2)
- AP3B1 (adaptor related protein complex 3 subunit beta 1)
- AP3B2 (adaptor related protein complex 3 subunit beta 2)
- ARC (activity regulated cytoskeleton associated protein)
- ATP6AP1 (ATPase H+ transporting accessory protein 1)
- ATP6AP2 (ATPase H+ transporting accessory protein 2)
- ATP6V0A1 (ATPase H+ transporting V0 subunit a1)
- ATP6V0B (ATPase H+ transporting V0 subunit b)
- ATP6V0C (ATPase H+ transporting V0 subunit c)
- ATP6V0D1 (ATPase H+ transporting V0 subunit d1)
- ATP6V0E2 (ATPase H+ transporting V0 subunit e2)
- ATP6V1A (ATPase H+ transporting V1 subunit A)
- ATP6V1B2 (ATPase H+ transporting V1 subunit B2)
- ATP6V1C1 (ATPase H+ transporting V1 subunit C1)
- ATP6V1D (ATPase H+ transporting V1 subunit D)
- ATP6V1E1 (ATPase H+ transporting V1 subunit E1)
- ATP6V1F (ATPase H+ transporting V1 subunit F)
- ATP6V1G2 (ATPase H+ transporting V1 subunit G2)
- ATP6V1H (ATPase H+ transporting V1 subunit H)
- CEMIP (cell migration inducing hyaluronidase 1)
- DAB2 (DAB adaptor protein 2)
- DBNL (drebrin like)
- HIP1 (huntingtin interacting protein 1)
- HIP1R (huntingtin interacting protein 1 related)
- MYO6 (myosin VI)
- NECAP1 (NECAP endocytosis associated 1)
- NECAP2 (NECAP endocytosis associated 2)
- REEP6 (receptor accessory protein 6)
- RNASEK (ribonuclease K)
- SYT11 (synaptotagmin 11)

Further genes annotated to more specific terms (104):
MYCBPAP, LDLRAP1, AVPR2, CLTA, SLC18A2, APOB, AP2A1, CD3G, HLA-DQA2, WNT5A, APOE, AREG, HLA-DRB5, HLA-DQB2, KIAA0319, AVP, CLTB, STON2, GAD2, SYT9, CLTCL1, HLA-DPB1, AP1G2, DNAJC5, EREG,
IL7R, EPN1, SYT2, EPGN, LRP2, TF, HLA-DRA, CD3D, AP4B1, GAD1, ROR2, HLA-DRB1, AP2A2, TBC1D5, FZD4, AP1S3, SLC32A1, HLA-DQA1, AP2S1, HLA-DRB4, EGF, CD74, BTBD8, TYRP1, SYNRG,
SH3GL2, CFTR, VAMP3, CD207, HLA-DPA1, CD4, HBEGF, TFRC, SLC2A8, CLINT1, CHRM2, ADRB2, VAMP2, FCGR1A, VAMP7, EPN3, EPN2, AP1S1, RAB5A, AFTPH, EGFR, SCARB2, SGIP1, EPS15, VAMP4,
NCALD, AP1S2, M6PR, IGF2R, RAB35, VAMP8, HLA-DRB3, FZD5, TGOLN2, HLA-DQB1, HSPA8, CD9, FCGR1BP, NRGN, LDLR, BTC, RASSF9, STON1, ENTHD1, AP2M1, SLC17A7, RAB3A, SLC18A3, SYT1, FZD2,
TGFA, CLBA1, CLTC, AP2B1
